midbrain-hindbrain boundary morphogenesis
Mus musculus, Gene Ontology annotations

The process in which the anatomical structure of the midbrain-hindbrain boundary is generated and organized. The midbrain-hindbrain domain of the embryonic brain is comprised of the mesencephalic vesicle and the first rhombencephalic vesicle at early somitogenesis stages. An organizing center at the boundary patterns the midbrain and hindbrain primordia of the neural plate.

Identifier: GO:0021555
Synonyms: isthmus morphogenesis; MHB morphogenesis
Parent terms: is a embryonic morphogenesis; part of midbrain-hindbrain boundary development
Aspect: biological process
Evidence codes: IGI genetic interaction; IMP mutant phenotype

Genes annotated directly (4):
- Gbx2 (gastrulation brain homeobox 2): acts upstream of or within, IMP PMID:16651541
- Hes1 (hes family bHLH transcription factor 1): acts upstream of or within, IGI with Hes3 PMID:11500373
- Hes3 (hes family bHLH transcription factor 3): acts upstream of or within, IGI with Hes1 PMID:11522634
- Kdm2b (lysine (K)-specific demethylase 2B): involved in, IMP PMID:21220025
